LEVOFLOXACIN
Homo sapiens, DSigDB

Evidence: PubChem bioassay activity

Targets (4):
- TDP1 (tyrosyl-DNA phosphodiesterase 1): Potency 9.2 uM
- RCE1 (Ras converting CAAX endopeptidase 1): AC50_uM 41.0 uM
- KLK7 (kallikrein related peptidase 7)
- SLC5A7 (solute carrier family 5 member 7)
